# thymus primordium

Organism: Danio rerio
Source: ZFIN single-gene phenotypes, by affected structure or process
Aspect: zebrafish anatomy

A small outgrowth of the pharyngeal epithelium that is the site of lymphocyte cell production.

Genes whose perturbation gives this phenotype (15):
- cbfb (core-binding factor subunit beta): (has fewer parts of type lymphocyte) fr101Tg; fr103Tg + MO3-cbfb ZDB-PUB-180119-3
- chd7 (chromodomain helicase DNA binding protein 7): (lymphoid progenitor cell decreased amount) hkz04tTg; nz50Tg + MO2-chd7 ZDB-PUB-180122-2; (decreased amount) AB + MO2-chd7 ZDB-PUB-180122-2; (lymphoid progenitor cell decreased amount) AB + MO2-chd7 ZDB-PUB-180122-2
- hdac1 (histone deacetylase 1): (common lymphoid progenitor absent) hdac1<hi1618Tg/hi1618Tg> ZDB-PUB-090407-3
- il7 (interleukin 7): (decreased amount) il7<fr106/fr106>; fr101Tg/fr101Tg ZDB-PUB-191212-33
- irf4a (interferon regulatory factor 4a): (absent) hkz04tTg; nz50Tg + MO1-irf4a ZDB-PUB-150825-50
- nop14 (NOP14 nucleolar protein homolog (yeast)): (common lymphoid progenitor absent) nop14<hi63Tg/hi63Tg> ZDB-PUB-090407-3
- npas4l (neuronal PAS domain protein 4 like): (absent) npas4l<m378> ZDB-PUB-021014-1
- plcg1 (phospholipase C, gamma 1): (common lymphoid progenitor absent) plcg1<hi2335Tg/hi2335Tg> ZDB-PUB-090407-3
- rac2 (Rac family small GTPase 2): (leukocyte decreased amount) WT + MO1-rac2 + MO2-rac2 ZDB-PUB-200403-146
- rps29 (ribosomal protein S29): (common lymphoid progenitor absent) rps29<hi2903Tg/hi2903Tg> ZDB-PUB-090407-3
- runx1 (RUNX family transcription factor 1): (decreased amount) runx1<hg1/hg1> ZDB-PUB-201212-14
- sf3a3 (splicing factor 3a, subunit 3): (common lymphoid progenitor absent) sf3a3<hi1950Tg/hi1950Tg> ZDB-PUB-090407-3
- snrnp70 (small nuclear ribonucleoprotein 70 (U1)): (common lymphoid progenitor absent) snrnp70<hi3018aTg/hi3018aTg> ZDB-PUB-090407-3
- tbx16 (T-box transcription factor 16): (common lymphoid progenitor absent) tbx16<hi3714Tg/hi3714Tg> ZDB-PUB-090407-3
- wdr43 (WD repeat domain 43): (common lymphoid progenitor absent) wdr43<hi821aTg/hi821aTg> ZDB-PUB-090407-3

Identifier: ZFA:0001077
Synonyms: thymic rudiment
Parent terms: is a anatomical entity; is a epithelium; part of immune system
